regulation of atrial cardiac muscle cell membrane depolarization (GO:0060371)
Rattus norvegicus, miEAA, GO Annotations indirect mature

microRNAs (2):
rno-miR-1-3p, rno-miR-7a-5p
